# ACO2

Organism: Homo sapiens
Source: miEAA, NPInter mature

microRNAs (7):
- hsa-miR-1231
- hsa-miR-127-3p
- hsa-miR-181a-2-3p
- hsa-miR-184
- hsa-miR-3175
- hsa-miR-671-3p
- hsa-miR-939-5p
